Organism: Homo sapiens
Source: Harmonizome
Chemical-gene interactions curated from literature

PKM (6-hydroxyflavone; A hydroxyflavonoid that has formula C15H10O3. (Chemical Entities of Biological Interest Ontology, CHEBI_34472))
NUDT10, NUDT11 (adenosine 5'-pentaphosphate; An organophosphate oxoanion resulting from the removal of all six protons from the phosphate groups of adenosine 5'-pentaphosphate; the major species at pH 7.3. (Chemical Entities of Biological Interest Ontology, CHEBI_63813))
UCP1 (Prenalterol; An aromatic ether that has formula C12H19NO3. (Chemical Entities of Biological Interest Ontology, CHEBI_8391))
HSD17B4, HSD3B2 (4-nitro-3-cresol)
NFKBIA, RPS6KA2, TP53 (Mustard Compounds)
AR, KLK3 (phenothiazine)
CALCA, G6PD, LHB (Gallopamil)
CASP3, CFTR, SLC5A5, TPO (Sodium Iodide; A metal iodide salt with a Na(+) counterion. (Chemical Entities of Biological Interest Ontology, CHEBI_33167))
NGFR, PPARG (oxaprozin)
CSF2 (psi-tectorigenin)
GRIN2A, GRIN2B, GRIN2C (conotoxin GV)
SOX17 (dinoseb; A racemate composed of equimolar amounts of (R)- and (S)-dinoseb. (Chemical Entities of Biological Interest Ontology, CHEBI_34719))
ABCB1, ACO2, CASP3, CASP8 (thiazolyl blue)
BECN1, MAP1LC3B, MAPK1, MAPK3, MTOR (E platinum)
BIRC5, FLT3 (D-65476)
AR, ESR1, FASN, SHBG (Norethynodrel)
ABCC4 (naphthyl glucuronide)
MMP14, MMP16, MMP2, MMP8, MMP9 (CGS 27023A)
AGT, CCN2, SERPINE1 (Saralasin)
CAT (selenium-cisplatin conjugate)
CD38, HOMER1, RYR2 (Cyclic ADP-Ribose; A cyclic purine nucleotide that is synthesised from NAD+ by ADP-ribosyl cyclase; acts as an agonist at ryanodine receptors. (Chemical Entities of Biological Interest Ontology, CHEBI_31445))
CYP1A2, CYP1B1, NOS2 (SIB 1893)
BAX, BCL2, CASP3, CAT (lauryl gallate)
FAS, FASLG, IL2 (Mitogens; A chemical substance that encourages a cell to commence cell division, triggering mitosis. (Chemical Entities of Biological Interest Ontology, CHEBI_52290))
CA1, CA2, CA4, CA5A, CA9 (sodium metasilicate)
ESR1, KLK3 (Norgestrel; A 17-hydroxy steroid that has formula C21H28O2. (Chemical Entities of Biological Interest Ontology, CHEBI_7630))
IL12B, IL1B, NOS2 (OMDM-1 cpd)
AR, CYP11B1, CYP11B2, NR3C1, NR3C2 (Cortodoxone)
ERBB2, TOP2A (CEF regimen)
GSTA1, GSTA3, NFE2L2, NQO1 (Coffee)

Collection: CTD Gene-Chemical Interactions
